hippocampal neuron degeneration
Mus musculus (genes given as human orthologs), Harmonizome dataset MPO Gene-Phenotype Associations

a retrogressive impairment of function or destruction of the neuronal cells in the hippocampus (Mammalian Phenotype Ontology, MP_0000811)

Link: http://www.informatics.jax.org/searches/Phat.cgi?id=MP:0000811
Set type: phenotype
Association: gene-phenotype associations from phenotyping studies of knockout mice
Measurement: association by various assays depending on phenotype

Genes (14):
ABCB1, CAV1, CLCN3, CLCN7, COMMD3-BMI1, EPM2A, FSHR, GRIA2, HPCA, INPP4A, PPT1, PRKN, SLC12A6, STAMBP
